Pantoea ananatis AJ13355: curated Gene Ontology annotations
Source: UniProt-GOA
Evidence codes: EXP inferred from experiment; IDA direct assay

(R)-2-hydroxyglutarate dehydrogenase activity (molecular function, GO:0051990)
- ydiJ (D-2-hydroxyglutarate dehydrogenase): enables, EXP PMID:36144368

dioxygenase activity (molecular function, GO:0051213)
- hilB (3(1)-hydroxy-L-isoleucine 4-dioxygenase): enables, IDA PMID:22448874
